oxoglutarate dehydrogenase deficiency
Rattus norvegicus, Alliance of Genome Resources disease annotations

An amino acid metabolic disorder that is characterized by infantile and pediatric onset basal ganglia-associated movement disorders, hypotonia, developmental delays, ataxia, and seizures and that has material basis in homozygous mutation in the oxoglutarate dehydrogenase gene (OGDH) on chromosome 7p13.

Identifier: DOID:0081326
Synonyms: 2-alpha-ketoglutarate dehydrogenase deficiency; 2-ketoglutarate dehydrogenase deficiency; alpha-ketoglutarate dehydrogenase deficiency; ALPHA-KGD DEFICIENCY; OGDHD; OGDH-RELATED DISORDER
Parent terms: is a autosomal recessive disease; is a amino acid metabolic disorder
Evidence codes: IEA electronic annotation

Associated genes (2):
- Ogdhl (oxoglutarate dehydrogenase L): implicated via orthology, IEA based on Ogdh1 (Dme)
- Ogdh (oxoglutarate dehydrogenase): implicated via orthology, IEA based on OGDH (Hsa), Ogdh1 (Dme)
